PMC11016256__F1
Homo sapiens, Harmonizome dataset PFOCR Pathway Figure Associations 2024

Advances in the Study of Non-Coding RNA in the Signaling Pathway of Pulmonary Fibrosis (Pathway Figure Optical Character Recognition, )

Study: PMC11016256
Link: https://pfocr.wikipathways.org/figures/PMC11016256__F1.html
Set type: pathway
Association: protein-pathway associations extracted from figures in published literature
Measurement: association by literature curation

Genes (7):
TGFBI, SMAD3, SMAD2, SMAD4, HMGA2, SIX1, SMAD7
